Organism: Homo sapiens
Source: Human Phenotype Ontology gene annotations

Genes with this phenotype in their diseases (1):
- SLC34A2 (solute carrier family 34 member 2): Pulmonary alveolar microlithiasis (ORPHA:60025)

Genes in whose patients this phenotype was looked for and not seen (8):
- ENPP1 : hypopigmentation-punctate palmoplantar keratoderma syndrome (OMIM:615522, 0/4)
- ATP6V1B1 (ATPase H+ transporting V1 subunit B1): renal tubular acidosis, distal, 2, with progressive sensorineural hearing loss (OMIM:267300, 0/5)
- TRPS1 (transcriptional repressor GATA binding 1): trichorhinophalangeal syndrome type I (OMIM:190350, 0/2)
- LRP6 (LDL receptor related protein 6): autosomal dominant osteopetrosis 4 (OMIM:621449, 0/3)
- CMPK2 (cytidine/uridine monophosphate kinase 2): Idiopathic Basal Ganglia Calcification 10 (OMIM:621018, 0/3)
- CCDC134 (coiled-coil domain containing 134): osteogenesis imperfecta, type XXII (OMIM:619795, 0/3)
- SAMD9 (sterile alpha motif domain containing 9): normophosphatemic familial tumoral calcinosis (OMIM:610455, 0/8)
- GNA11 : autosomal dominant hypocalcemia 2 (OMIM:615361, 0/2)

Further genes annotated to more specific terms (59):
- ALDOB (aldolase, fructose-bisphosphate B)
- ALPL (alkaline phosphatase, biomineralization associated)
- ANKH (ANKH inorganic pyrophosphate transport regulator)
- AP2S1 (adaptor related protein complex 2 subunit sigma 1)
- CACNA1S (calcium voltage-gated channel subunit alpha1 S)
- CASR (calcium sensing receptor)
- CDC73 (cell division cycle 73)
- CLCN5 (Cl-/H+ antiporter 5)
- CLCN7 (Cl-/H+ antiporter 7)
- CLDN16 (claudin 16)
- COL4A3 (collagen type IV alpha 3 chain)
- CTNS (cystinosin, lysosomal cystine transporter)
- CYP27B1 (cytochrome P450 family 27 subfamily B member 1)
- CYP2R1 (cytochrome P450 family 2 subfamily R member 1)
- CYP3A4 (cytochrome P450 family 3 subfamily A member 4)
- DMP1 (dentin matrix acidic phosphoprotein 1)
- EHHADH (enoyl-CoA hydratase and 3-hydroxyacyl CoA dehydrogenase)
- ENPP1 (ectonucleotide pyrophosphatase/phosphodiesterase 1)
- FAM111A (FAM111 trypsin like peptidase A)
- FAM20C (FAM20C golgi associated secretory pathway kinase)
- FBXO22 (F-box protein 22)
- FGF23 (fibroblast growth factor 23)
- GABRA3 (gamma-aminobutyric acid type A receptor subunit alpha3)
- GALNT3 (polypeptide N-acetylgalactosaminyltransferase 3)
- GATM (glycine amidinotransferase)
- GCM2 (GCM transcription factor 2)
- GNA11 (G protein subunit alpha 11)
- GNAS (GNAS complex locus)
- GNAS-AS1 (GNAS antisense RNA 1)
- HMGCS2 (3-hydroxy-3-methylglutaryl-CoA synthase 2)
- HNF4A (hepatocyte nuclear factor 4 alpha)
- INPPL1 (inositol polyphosphate phosphatase like 1)
- KCNJ18 (potassium inwardly rectifying channel subfamily J member 18)
- KL (klotho)
- LPIN1 (lipin 1)
- MEN1 (menin 1)
- MT-CO1 (mitochondrially encoded cytochrome c oxidase I)
- MT-CO3 (mitochondrially encoded cytochrome c oxidase III)
- NDUFAF6 (NADH:ubiquinone oxidoreductase complex assembly factor 6)
- NHERF1 (NHERF family PDZ scaffold protein 1)
- OBSCN (obscurin, cytoskeletal calmodulin and titin-interacting RhoGEF)
- OCRL (OCRL inositol polyphosphate-5-phosphatase)
- OSTM1 (osteoclastogenesis associated transmembrane protein 1)
- PHEX (phosphate regulating endopeptidase X-linked)
- POLRMT (RNA polymerase mitochondrial)
- PRKAR1A (protein kinase cAMP-dependent type I regulatory subunit alpha)
- PTH (parathyroid hormone)
- PTH1R (parathyroid hormone 1 receptor)
- RYR1 (ryanodine receptor 1)
- SLC2A2 (solute carrier family 2 member 2)
- SLC34A1 (solute carrier family 34 member 1)
- SLC34A3 (solute carrier family 34 member 3)
- SNX10 (sorting nexin 10)
- STX16 (syntaxin 16)
- TBCE (tubulin folding cofactor E)
- TCIRG1 (T cell immune regulator 1, ATPase H+ transporting V0 subunit a3)
- TNFRSF11B (TNF receptor superfamily member 11b)
- TNFSF11 (TNF superfamily member 11)
- VDR (vitamin D receptor)

Phenotype: Abnormal circulating phosphate ion concentration
Any deviation from the normal concentration of phosphate ion in the blood circulation.
Identifier: HP:0100529
Synonyms: Abnormal blood phosphate concentration; Abnormal phosphate ion level; Abnormality of phosphate homeostasis
Parent terms: is a Abnormal circulating inorganic anion concentration
Child terms with annotated genes: Hypophosphatemia (42); Hyperphosphatemia (21); Elevated plasma pyrophosphate (1)
